# DVB

Organism: Caenorhabditis elegans
Source: Alliance of Genome Resources curated wild-type expression

Neuron class of one ring interneuron, cell body in dorsorectal ganglion, inervates rectal muscles.

Genes expressed here (53):
- acr-2 (Acetylcholine receptor subunit beta-type acr-2): (Nematoda Life Stage, in situ reporter) PMID:33378642
- acr-5 (Acetylcholine receptor subunit alpha-type acr-5): (Nematoda Life Stage, in situ reporter) PMID:33378642
- alr-1 (Homeobox ARX homolog alr-1): (Nematoda Life Stage, immunohistochemistry) PMID:15790968
- ari-1.1 (E3 ubiquitin-protein ligase ari-1.1): (Nematoda Life Stage, in situ reporter) PMID:16457801
- ceh-100 (Homeobox domain-containing protein): (L4 larva Ce, expression assay) PMID:32814896
- ceh-18 (Homeobox protein ceh-18;POU domain protein): (L4 larva Ce, in situ reporter) PMID:32814896
- ceh-21 (Homeobox protein ceh-21): (L4 larva Ce, in situ reporter) PMID:32814896
- ceh-30 (Homeobox protein ceh-30): (L4 larva Ce, in situ reporter) PMID:32814896
- ceh-38 (Homeobox protein ceh-38;One cut domain family member): (L4 larva Ce, in situ reporter) PMID:32814896
- ceh-39 (Homeobox protein ceh-39): (L4 larva Ce, in situ reporter) PMID:32814896
- ceh-41 (Homeobox domain-containing protein): (L4 larva Ce, in situ reporter) PMID:32814896
- ceh-44 (Homeobox protein cut-like ceh-44): (L4 larva Ce, expression assay) PMID:32814896
- ceh-48 (One cut domain family member): (L4 larva Ce, in situ reporter) PMID:32814896
- ceh-58 (Homeobox domain-containing protein): (L4 larva Ce, expression assay) PMID:32814896
- ceh-74 (Homeobox domain-containing protein): (L4 larva Ce, in situ reporter) PMID:32814896
- ceh-82 (Homeobox domain-containing protein): (L4 larva Ce, in situ reporter) PMID:32814896
- ceh-88 (Homeobox domain-containing protein): (L4 larva Ce, in situ reporter) PMID:32814896
- ceh-89 (Homeodomain-only protein): (L4 larva Ce, expression assay) PMID:32814896
- cog-1 (Homeobox domain-containing protein): (L4 larva Ce, in situ reporter) PMID:32814896
- dkf-1 (Serine/threonine-protein kinase dkf-1): (Nematoda Life Stage, in situ reporter) PMID:16613841
- egl-36 (Potassium voltage-gated channel protein egl-36): (Nematoda Life Stage, in situ reporter) PMID:9247271
- egl-4 (cGMP-dependent protein kinase;cGMP-dependent protein kinase egl-4): (Nematoda Life Stage, in situ reporter) PMID:12571101
- egl-5 (Homeobox protein egl-5): (Nematoda Life Stage, in situ reporter) PMID:35226663; (Nematoda Life Stage, immunohistochemistry) PMID:10049576; 1 more
- flp-10 (FMRF-Like Peptide): (Nematoda Life Stage, in situ reporter) PMID:15236235
- flp-11 (SPLDEEDFAPESPLQ-amide): (Nematoda Life Stage, in situ reporter) PMID:15236235
- flp-6 (QQDSEVEREMM): (Nematoda Life Stage, in situ reporter) PMID:33378642
- gpla-1 (Bursicon): (Nematoda Life Stage, expression assay) PMID:35324425; (Nematoda Life Stage, in situ reporter) PMID:37409228
- gplb-1 (Glycoprotein hormone subunit beta domain-containing protein): (Nematoda Life Stage, in situ reporter) PMID:37409228
- inx-10 (Innexin;Innexin-10): (Nematoda Life Stage, in situ reporter) PMID:19621339
- inx-13 (Innexin): (Nematoda Life Stage, in situ reporter) PMID:19621339
- inx-3 (Innexin-3): (Nematoda Life Stage, in situ reporter) PMID:19621339
- inx-7 (Innexin;Innexin-7): (Nematoda Life Stage, in situ reporter) PMID:19621339
- kal-1 (WAP-type 'four-disulfide core): (Nematoda Life Stage, in situ reporter) PMID:11493519; (Nematoda Life Stage, in situ reporter) PMID:11983919
- lim-6 (LIM/homeobox protein lim-6): (L4 larva Ce, in situ reporter) PMID:32814896; (Nematoda Life Stage, in situ reporter) PMID:10068647; 1 more
- lin-41 (Protein lin-41): (Nematoda Life Stage, expression assay) PMID:35622497
- nmgp-1 (Neuronal Membrane GlycoProtein): (adult hermaphrodite Ce, in situ reporter) PMID:34816431
- npr-10 (G-protein coupled receptors family 1 profile domain-containing protein): (Nematoda Life Stage, in situ reporter) PMID:34465863
- phaf-1 (PHAF1 protein T01G9.2): (adult Ce, in situ reporter) PMID:38869949
- rskd-1 (PX domain-containing protein): (Nematoda Life Stage, in situ reporter) PMID:11997343
- seb-3 (G_PROTEIN_RECEP_F2_4 domain-containing protein): (Nematoda Life Stage, in situ reporter) PMID:27321013
- snf-11 (Transporter): (Nematoda Life Stage, in situ reporter) PMID:15542610; (Nematoda Life Stage, in situ reporter) PMID:16641366; 1 more
- sng-1 (Synaptogyrin homolog 1): (Nematoda Life Stage, in situ reporter) PMID:21689733
- snt-1 (C2 domain-containing protein;Synaptotagmin-1): (Nematoda Life Stage, in situ reporter) PMID:17321753; (Nematoda Life Stage, immunohistochemistry) PMID:8391930
- sqr-1 (G-protein coupled receptors family 1 profile domain-containing protein;Putative G-protein coupled receptor F59B2.13): (Nematoda Life Stage, in situ reporter) PMID:7581455; (Nematoda Life Stage, RNA in situ) PMID:7581456
- ten-1 (EGF-like domain-containing protein;Teneurin-1;Tox-GHH domain-containing protein): (Nematoda Life Stage, in situ reporter) PMID:20497576; (Nematoda Life Stage, in situ reporter) PMID:15936327
- twk-40 (Potassium channel domain-containing protein): (Nematoda Life Stage, in situ reporter) PMID:38957449; (Nematoda Life Stage, in situ reporter) PMID:35482723
- unc-2 (Voltage-dependent calcium channel type A subunit alpha-1): (Nematoda Life Stage, in situ reporter) PMID:12878695
- unc-25 (Glutamate decarboxylase;Glutamate decarboxylase 1): (Nematoda Life Stage, expression assay) PMID:27740909; (Nematoda Life Stage, expression assay) PMID:8332190; 2 more
- unc-46 (Lysosome-associated membrane glycoprotein 5): (Nematoda Life Stage, in situ reporter) PMID:27740909; (Nematoda Life Stage, in situ reporter) PMID:33378642
- unc-47 (Vesicular GABA transporter): (Nematoda Life Stage, in situ reporter) PMID:9349821; (Nematoda Life Stage, in situ reporter) PMID:10414952; 1 more
- unc-7 (Innexin;Innexin unc-7): (Nematoda Life Stage, in situ reporter) PMID:19621339
- unc-9 (Innexin;Innexin unc-9): (Nematoda Life Stage, in situ reporter) PMID:19621339
- zag-1 (Zinc finger E-box-binding homeobox protein zag-1): (L4 larva Ce, in situ reporter) PMID:32814896; (Nematoda Life Stage, in situ reporter) PMID:30291162

Identifier: WBbt:0004822
Parent terms: is a interneuron; is a GABAergic neuron; is a motor neuron; is a dorsal-rectal ganglion neuron
